Organism: Rattus norvegicus
Source: Rat Genome Database disease ontology annotations
Evidence codes: ISO sequence orthology

Genes annotated directly (3):
- Cbr3 (carbonyl reductase 3): ISO from ClinVar PMID:17237124
- Cldn14 (claudin 14): ISO from ClinVar PMID:17237124
- Runx1 (RUNX family transcription factor 1): ISO from CTD; ISO from OMIM; ISO from ClinVar PMID:10068652

Disease: Familial Platelet Disorder with Associated Myeloid Malignancy
Identifier: DOID:9003178
Synonyms: Familial Thrombocytopenia with Propensity to Acute Myelogenous Leukemia; FPD/AML; FPDAML; FPDMM; HEREDITARY THROMBOCYTOPENIA AND HEMATOLOGICAL CANCER PREDISPOSITION SYNDROME ASSOCIATED WITH RUNX1; HEREDITARY THROMBOCYTOPENIA AND HEMATOLOGIC CANCER PREDISPOSITION SYNDROME
Parent terms: is a blood platelet disease; is a Inherited Blood Coagulation Disease; is a acute myeloid leukemia
